# cell division (GO:0051301)

Organism: Rattus norvegicus
Source: miEAA, GO Annotations indirect mature

microRNAs (3):
rno-miR-93-5p, rno-miR-30e-5p, rno-miR-106b-5p
